Organism: Macaca mulatta
Source: Gene Ontology annotations
Aspect: biological process
Evidence codes: IEA electronic annotation

Genes annotated directly: involved in, IEA (4):
NAGK, LOC720054, SLC15A4, SLC15A3

GO term: positive regulation of nucleotide-binding oligomerization domain containing 2 signaling pathway
Any process that activates or increases the frequency, rate, or extent of the nucleotide-binding oligomerization domain containing 2 (NOD2) pathway.
Identifier: GO:0070434
Synonyms: positive regulation of NOD2 signaling pathway; positive regulation of nucleotide-binding oligomerization domain containing 2 signalling pathway
Parent terms: is a positive regulation of nucleotide-binding domain, leucine rich repeat containing receptor signaling pathway; is a regulation of nucleotide-binding oligomerization domain containing 2 signaling pathway
Regulates: positively regulates nucleotide-binding oligomerization domain containing 2 signaling pathway
